Esotropia
Homo sapiens, Enrichr library DisGeNET

Set type: genes associated with a disease
Resource: https://www.disgenet.org

Genes (38):
- TMEM216 (transmembrane protein 216)
- CHST3 (carbohydrate sulfotransferase 3)
- KIF21A (kinesin family member 21A)
- COL11A1 (collagen type XI alpha 1 chain)
- ADAT3 (adenosine deaminase tRNA specific 3)
- CLP1 (cleavage factor polyribonucleotide kinase subunit 1)
- KIDINS220 (kinase D interacting substrate 220)
- PEX5 (peroxisomal biogenesis factor 5)
- ADGRG1 (adhesion G protein-coupled receptor G1)
- ATAD3A (ATPase family AAA domain containing 3A)
- ANKRD11 (ankyrin repeat domain 11)
- MAGEL2 (MAGE family member L2)
- TBX1 (T-box transcription factor 1)
- COL6A1 (collagen type VI alpha 1 chain)
- CRB1 (crumbs cell polarity complex component 1)
- CPLANE1 (ciliogenesis and planar polarity effector complex subunit 1)
- GBA1 (glucosylceramidase beta 1)
- TENM3 (teneurin transmembrane protein 3)
- HMGB3 (high mobility group box 3)
- GTF2E2 (general transcription factor IIE subunit 2)
- AHDC1 (AT-hook DNA binding motif containing 1)
- COL6A3 (collagen type VI alpha 3 chain)
- CHMP1A (charged multivesicular body protein 1A)
- GRID2 (glutamate ionotropic receptor delta type subunit 2)
- COL12A1 (collagen type XII alpha 1 chain)
- CACNA1A (calcium voltage-gated channel subunit alpha1 A)
- ARHGAP31 (Rho GTPase activating protein 31)
- ALG9 (ALG9 alpha-1,2-mannosyltransferase)
- B3GAT3 (beta-1,3-glucuronyltransferase 3)
- LGI4 (leucine rich repeat LGI family member 4)
- COL6A2 (collagen type VI alpha 2 chain)
- MBD5 (methyl-CpG binding domain protein 5)
- SOST (sclerostin)
- DDOST (dolichyl-diphosphooligosaccharide--protein glycosyltransferase non-catalytic subunit)
- GRM1 (glutamate metabotropic receptor 1)
- NEXMIF (neurite extension and migration factor)
- EMC1 (ER membrane protein complex subunit 1)
- PMM2 (phosphomannomutase 2)
